Compounds and their targets, DGIdb
Organism: Homo sapiens

Five-membered heteroaromatic compound 1: IDO1 (TTD)
Hexahydro quinoline derivative 1: IDO1 (TTD)
Hydoxyamidine derivative 1: IDO1 (TTD)
Hydroxy amidine derivative 1: IDO1 (TTD)
Hydroxy amidine derivative 2: IDO1 (TTD)
Imidazo[1,5-a]pyridine derivative 1: IDO1 (TTD)
Imidazo[1,5-a]pyridine derivative 2: IDO1 (TTD)
Monofluorine derivative 1: IDO1 (TTD)
PMID29473428-Compound-10: IDO1 (TTD)
PMID29473428-Compound-21: IDO1 (TTD)
PMID29473428-Compound-29: IDO1 (TTD)
PMID29473428-Compound-33: IDO1 (TTD)
PMID29473428-Compound-39: IDO1 (TTD)
PMID29473428-Compound-4: IDO1 (TTD)
PMID29473428-Compound-52: IDO1 (TTD)
PMID29473428-Compound-53: IDO1 (TTD)
PMID29473428-Compound-58: IDO1 (TTD)
PMID29473428-Compound-6: IDO1 (TTD)
PMID29473428-Compound-72: IDO1 (TTD)
IDO-1 INHIBITOR LY3381916: IDO1 (TTD)
Amide derivative 2: IDO1 (TTD)
Biphenyl 1,2-diamine derivative 1: IDO1 (TTD)
Biphenyl derivative 3: IDO1 (TTD)
Imidazo isoindole derivative 1: IDO1 (TTD)
Imidazoleisoindoles derivative 1: IDO1 (TTD)
Indazole derivative 2: IDO1 (TTD)
Monoaryl-1,2-diamine derivative 2: IDO1 (TTD)
Monoaryl-1,2-diamine derivative 3: IDO1 (TTD)
PMID29473428-Compound-14: IDO1 (TTD)
PMID29473428-Compound-16: IDO1 (TTD)
INCB24360: IDO1 (TTD)
PMID29473428-Compound-41: IDO1 (TTD)
PMID29473428-Compound-47: IDO1 (TTD)
PMID29473428-Compound-50: IDO1 (TTD)
PMID29473428-Compound-54: IDO1 (TTD)
PMID29473428-Compound-70: IDO1 (TTD)
Pyrrolo[1,2-c]pyrazole derivative 1: IDO1 (TTD)
Sulfonamide derivative 6: IDO1 (TTD)
Sulfonamide derivative 7: IDO1 (TTD)
Aryl 1,2-diamine derivative 1: IDO1 (TTD)
